Organism: Schizosaccharomyces pombe
Source: PomBase single-locus phenotype annotations

Genes whose perturbation gives this phenotype (2):
- chk1 (protein kinase Chk1): chk1delta (deletion, Chromatin immunoprecipitation experiment) PMID:24006488
- rad3 (ATR checkpoint kinase Rad3): rad3delta (deletion, Chromatin immunoprecipitation experiment) PMID:24006488

Phenotype: increased protein localization to chromatin during cellular response to methyl methanesulfonate
A cell phenotype observed in the vegetative growth phase of the life cycle in which the localization of a protein to chromatin is increased during a cellular response to methyl methanesulfonate.
Identifier: FYPO:0002978
Synonyms: increased protein localisation to chromatin during cellular response to methyl methanesulfonate; increased protein localization to chromatin during cellular response to methyl methanesulfonate during vegetative growth; increased protein localization to chromatin during cellular response to methyl methanesulphonate; increased protein localization to chromatin during cellular response to MMS
Parent terms: is a increased protein localization to chromatin during vegetative growth
